# peroxisome biogenesis disorder 6A

Organism: Homo sapiens
Source: Alliance of Genome Resources disease annotations
Evidence codes: IAGP association of genotype and phenotype

A Zellweger syndrome that has material basis in homozygous or compound heterozygous mutation in the PEX10 gene on chromosome 1p36.

Associated genes (1):
- PEX10 (peroxisomal biogenesis factor 10): implicated, IAGP

Identifier: DOID:0080481
Synonyms: PBD6A; Peroxisome Biogenesis Disorder 6A (Zellweger)
Parent terms: is a peroxisomal biogenesis disorder; is a Zellweger syndrome
